Organism: Saccharomyces cerevisiae S288C
Source: Gene Ontology annotations
Aspect: biological process
Evidence codes: IBA biological aspect of ancestor

Genes annotated directly (1):
- PHR1 (deoxyribodipyrimidine photo-lyase PHR1): involved in, IBA

GO term: circadian regulation of gene expression
Any process that modulates the frequency, rate or extent of gene expression such that an expression pattern recurs with a regularity of approximately 24 hours.
Identifier: GO:0032922
Parent terms: is a circadian rhythm; is a regulation of gene expression
